# LGALS7

Organism: Homo sapiens
Source: Enrichr library BioPlex 2017
Set type: proteins that physically interact with the named protein or belong to its complex
Resource: http://bioplex.hms.harvard.edu/

Genes (27):
ADSS2, APAF1, DDX19B, DOCK7, DPYSL2, DPYSL4, DPYSL5, GAB1, INTS14, KLHL8, LGALS7B, METTL3, MKS1, MTPAP, NAMPT, PALD1, PIK3C3, PKN2, POLA2, POLE2, RHEB, TUBA3C, TUBA4A, TUBB3, TUBB8,
USP4, VPS13B
